ZNF595 (zinc finger protein 595)
Homo sapiens, ChEA3 tissue library, colon

Content: genes co-expressed with the factor in samples of this tissue

Co-expressed genes (300):
ZNF250, PRR3, ANAPC15, LNP1, CCDC142, ZNF540, ZNF235, ZNF570, CTD-2006C1.13, RP11-211G3.2, ZNF528, MROH8, RBM14-RBM4, CCDC7, SDR42E2, APBA3, CYB5D2, SPMIP6, STPG1, TMEM60, CLHC1, AC069368.3, KANSL1L, ZNF345, HIGD2B,
FMC1, PMS2P2, RAB4B-EGLN2, PSTK, TUBGCP5, SYN3, TEC, NDUFAF6, CMC4, POP4, MTHFR, ZNF875, CCDC163, TMEM17, TMEM239, AC037459.4, TTC33, EFHB, CYB5R4, SPMAP2L, ATG10, FAM76A, RELL1, STYXL1, GANC,
RP11-211N8.3, ZNF586, ZNF566, KCNE4, FAAP24, SUPT20HL2, RP11-541E12.1, SGK3, KCNAB3, RFESD, DEMA1, DCAF10, ZBED8L, EIF4BP9, TBCK, ARL17B, RPL37AP1, PHOSPHO2, ADRB2, AD000671.6, U91328.2, FDXACB1, PMS2P1, RP11-97C18.1, EFCAB5,
FRG2C, DTWD1, SSBP2, CHMP1B2P, EID2B, MAP3K15, ELF2, RAP2CP1, C9orf43, RP11-195F19.5, MTHFD2L, C18orf32, MTERF1, TMEM216, RP11-729L2.2, FAR2P3, NR2C1, ZNF791, NLRP14, ALG11, HYKK, NKAPL, NDUFV3, ABHD17AP6, ZNF324B,
HAPLN2, ADHFE1, ALG9, BET1, TTLL5, RP11-452D2.2, PHC3, MTERF2, PTGES3L, RP11-286N22.8, HACE1, SUGT1, TPTE2P5, ZNF2, MPLKIP, RP11-174O3.3, AC004980.7, ZNF248, SDCCAG8, PPIL6, DAAM1, DUSP19, STX8, VCPKMT, MORN1,
PCBD2, SETMAR, KIAA0825, RNASEH2B, UBOX5, PROCA1, SCNM1, IGF1, YAF2, LIMS3, ZNF736, SLC9B1, CORO6, AK9, AC129778.2, HERC2P4, RGPD5, NUDT13, MEIOC, CETN3, EFCAB11, ZNF343, SPRYD4, ZNF707, DNAJC24,
ZNF786, SMYD4, MMAA, AC006486.9, ASCC1, MAGIX, ZNF577, C17orf75, BEX4, DET1, CIMIP2B, HNRNPA1P36, ZSCAN16, RP3-449O17.1, TAMM41, MRPL55, ZNF429, MMACHC, UNC79, CDC20B, IFT22, CIDECP1, DNAAF19, C12orf43, ZNF767P,
SNAP47, RIBC2, RP1-313L4.4, GPATCH2, ZNF555, STOML1, LINS1, DOLPP1, CPT2, UEVLD, SPIDR, KATNBL1, RP11-209A2.1, ZNF649, ZNF141, SFXN5, HEMK2, CDKAL1, TMEM134, ULK2, SLC25A53, MFSD8, GFOD1, C5orf63, METTL1,
PEDS1, NMNAT1, C12orf57, DFFB, TRIM13, TMUB2, FBXO24, ALG14, UTS2B, HINFP, ZNF226, RP11-290H9.2, SLC38A6, FHIT, BTD, RP11-849H4.2, HSD17B1, MKKS, RNPC3, RPS27L, NSRP1, ZNF396, REV3L, CHST12, ZNRD2,
FXYD1, CTD-2135J3.4, GPATCH2L, FHL3, ZNF835, ACTR3C, RP11-846F4.6, UBE2D4, ZNF280D, C5orf34, MBD5, WDR86, GOSR1, LONRF3, STX7, FERRY3, CSTPP1, SLC27A5, SLC35E2A, ARID4B, SHF, POMK, SLC25A41, DENND6A, NGF,
TIMM8A, ZSWIM1, UBE2F-SCLY, KCTD7, C1orf50, HOOK3, TSLIG1, SH2D6, SAR1B, IFIH1, CRYBB2P1, MTARC1, SYNPO2L, NIPSNAP3B, SENP5, ZNF821, ZNF568, THAP6, EP400P1, FHL5, MR1, LLPH, FRG1HP, PABPC5, PPP5D1P,
ZBTB16, MITD1, CAAP1, GTF2H5, ZNHIT6, ZNF321P, AP4S1, HES1, SMIM11B, PDCD6IPP2, METTL15, RBKS, ATXN7L1, AC241585.1, CCDC90B, INPP5B, WDFY2, FSAF1, CNOT4, COX7B, ZNF525, ZBTB3, ARB2A, ZBTB25, DR1
